# Motor Cortex-cluster-FEZF2+ SH2D1B+ Layer 5-6 Glutamatergic Neuron

Organism: Homo sapiens
Source: Enrichr library Azimuth 2023
Set type: marker genes of a cell type
Resource: https://azimuth.hubmapconsortium.org/

Genes (9):
DCHS2, DDR2, DDX3Y, FEZF2, NLGN4Y, PRKY, SEMA5A, SH2D1B, USP9Y
